Organism: Homo sapiens
Source: CellMarker 2.0
Tissue: Blood
Condition: Colorectal Cancer

Marker genes (1):
- PTPRC (protein tyrosine phosphatase receptor type C): reported as CD45; experiment (PMID 31935069)

Cell type: Nonhematopoietic heteroploid cell, Blood, Colorectal Cancer
Papers: Rapid Label-Free Isolation of Circulating Tumor Cells from Patients’ Peripheral Blood Using Electrically Charged Fe3O4 Nanoparticles. ACS applied materials & interfaces 2020 (PMID 31935069)
